Transcription factor: NRF1 (nuclear respiratory factor 1)
Species: Homo sapiens
Database: TransmiR v3, ChIP-seq

Level 1: binding at a predicted promoter (266):
hsa-let-7a-2, hsa-let-7a-3, hsa-let-7b, hsa-let-7c, hsa-let-7i, hsa-mir-100, hsa-mir-101-1, hsa-mir-10392, hsa-mir-10394, hsa-mir-10395, hsa-mir-10396a, hsa-mir-10396b, hsa-mir-10397, hsa-mir-10398, hsa-mir-10399, hsa-mir-10400, hsa-mir-10522, hsa-mir-10523, hsa-mir-10525, hsa-mir-10526, hsa-mir-10527, hsa-mir-10a, hsa-mir-1184-1, hsa-mir-1199, hsa-mir-12114,
hsa-mir-12115, hsa-mir-12119, hsa-mir-12122, hsa-mir-12127, hsa-mir-12128, hsa-mir-12132, hsa-mir-12135, hsa-mir-12136, hsa-mir-1225, hsa-mir-1234, hsa-mir-1248, hsa-mir-1249, hsa-mir-1250, hsa-mir-125b-1, hsa-mir-125b-2, hsa-mir-126, hsa-mir-1266, hsa-mir-1268b, hsa-mir-1271, hsa-mir-1285-2, hsa-mir-1302-5, hsa-mir-1303, hsa-mir-1305, hsa-mir-132, hsa-mir-144,
hsa-mir-146b, hsa-mir-153-2, hsa-mir-1538, hsa-mir-15a, hsa-mir-16-1, hsa-mir-181a-2, hsa-mir-181b-2, hsa-mir-1843, hsa-mir-190a, hsa-mir-195, hsa-mir-1976, hsa-mir-199b, hsa-mir-203b, hsa-mir-204, hsa-mir-205, hsa-mir-212, hsa-mir-218-2, hsa-mir-219a-1, hsa-mir-23b, hsa-mir-24-1, hsa-mir-26a-1, hsa-mir-27b, hsa-mir-31, hsa-mir-3132, hsa-mir-3143,
hsa-mir-3147, hsa-mir-3154, hsa-mir-3166, hsa-mir-3180-1, hsa-mir-3180-2, hsa-mir-3180-3, hsa-mir-3180-4, hsa-mir-3180-5, hsa-mir-3183, hsa-mir-3188, hsa-mir-3195, hsa-mir-3197, hsa-mir-3199-1, hsa-mir-32, hsa-mir-335, hsa-mir-338, hsa-mir-33b, hsa-mir-342, hsa-mir-34a, hsa-mir-3613, hsa-mir-3619, hsa-mir-3648-2, hsa-mir-3649, hsa-mir-3650, hsa-mir-3661,
hsa-mir-3663, hsa-mir-3665, hsa-mir-3671, hsa-mir-3678, hsa-mir-3679, hsa-mir-3688-2, hsa-mir-3691, hsa-mir-371a, hsa-mir-372, hsa-mir-373, hsa-mir-3908, hsa-mir-3913-1, hsa-mir-3913-2, hsa-mir-3919, hsa-mir-3921, hsa-mir-3927, hsa-mir-3973, hsa-mir-4257, hsa-mir-4304, hsa-mir-4309, hsa-mir-4322, hsa-mir-4325, hsa-mir-4435-1, hsa-mir-4462, hsa-mir-4486,
hsa-mir-4488, hsa-mir-4501, hsa-mir-4505, hsa-mir-4508, hsa-mir-4515, hsa-mir-4516, hsa-mir-4519, hsa-mir-451a, hsa-mir-4520-2, hsa-mir-4522, hsa-mir-4530, hsa-mir-4536-1, hsa-mir-4536-2, hsa-mir-4638, hsa-mir-4641, hsa-mir-4647, hsa-mir-4660, hsa-mir-4665, hsa-mir-4669, hsa-mir-4672, hsa-mir-4673, hsa-mir-4674, hsa-mir-4687, hsa-mir-4697, hsa-mir-4703,
hsa-mir-4710, hsa-mir-4712, hsa-mir-4716, hsa-mir-4732, hsa-mir-4733, hsa-mir-4746, hsa-mir-4747, hsa-mir-4754, hsa-mir-4757, hsa-mir-4758, hsa-mir-4760, hsa-mir-4762, hsa-mir-4763, hsa-mir-4767, hsa-mir-4783, hsa-mir-4785, hsa-mir-4794, hsa-mir-4796, hsa-mir-4799, hsa-mir-4802, hsa-mir-4804, hsa-mir-497, hsa-mir-5004, hsa-mir-5089, hsa-mir-5093,
hsa-mir-5189, hsa-mir-5194, hsa-mir-548aa-2, hsa-mir-548ae-1, hsa-mir-548ak, hsa-mir-548aq, hsa-mir-548o, hsa-mir-550a-2, hsa-mir-551a, hsa-mir-551b, hsa-mir-5580, hsa-mir-559, hsa-mir-561, hsa-mir-564, hsa-mir-568, hsa-mir-5684, hsa-mir-5688, hsa-mir-5693, hsa-mir-5696, hsa-mir-570, hsa-mir-5787, hsa-mir-583, hsa-mir-585, hsa-mir-592, hsa-mir-595,
hsa-mir-604, hsa-mir-6077, hsa-mir-6080, hsa-mir-6081, hsa-mir-6089-1, hsa-mir-6129, hsa-mir-6131, hsa-mir-6132, hsa-mir-615, hsa-mir-629, hsa-mir-639, hsa-mir-6505, hsa-mir-651, hsa-mir-6510, hsa-mir-6511a-2, hsa-mir-6513, hsa-mir-6516, hsa-mir-6529, hsa-mir-657, hsa-mir-661, hsa-mir-663a, hsa-mir-663b, hsa-mir-6716, hsa-mir-6721, hsa-mir-6724-2,
hsa-mir-6724-4, hsa-mir-6728, hsa-mir-6736, hsa-mir-6737, hsa-mir-6745, hsa-mir-6756, hsa-mir-6757, hsa-mir-6769b, hsa-mir-6770-2, hsa-mir-6773, hsa-mir-6777, hsa-mir-6782, hsa-mir-6788, hsa-mir-6805, hsa-mir-6815, hsa-mir-6825, hsa-mir-6837, hsa-mir-6842, hsa-mir-6860, hsa-mir-6872, hsa-mir-6883, hsa-mir-7106, hsa-mir-7112, hsa-mir-7114, hsa-mir-7155,
hsa-mir-760, hsa-mir-7703, hsa-mir-7845, hsa-mir-7976, hsa-mir-8078, hsa-mir-873, hsa-mir-876, hsa-mir-9-3, hsa-mir-938, hsa-mir-942, hsa-mir-9718, hsa-mir-9851, hsa-mir-9898, hsa-mir-9899, hsa-mir-9903, hsa-mir-99a

Level 2: binding at a promoter supported by high-throughput data (583):
hsa-mir-591, hsa-mir-5585, hsa-mir-3202-1, hsa-mir-3922, hsa-mir-6509, hsa-mir-548ao, hsa-mir-4489, hsa-mir-15b, hsa-mir-4444-1, hsa-mir-103a-1, hsa-mir-548an, hsa-mir-6508, hsa-mir-301a, hsa-mir-619, hsa-mir-4326, hsa-mir-6808, hsa-mir-7974, hsa-mir-1233-1, hsa-mir-4797, hsa-mir-6770-3, hsa-mir-628, hsa-mir-4653, hsa-mir-4709, hsa-mir-5192, hsa-mir-26b,
hsa-mir-4781, hsa-mir-4655, hsa-mir-532, hsa-mir-185, hsa-mir-182, hsa-mir-6874, hsa-mir-553, hsa-mir-92b, hsa-mir-1277, hsa-mir-4779, hsa-mir-146a, hsa-mir-33a, hsa-mir-548u, hsa-mir-6871, hsa-mir-5584, hsa-mir-8063, hsa-mir-4315-1, hsa-mir-7705, hsa-mir-1291, hsa-mir-548ac, hsa-mir-6844, hsa-mir-6759, hsa-mir-6881, hsa-mir-593, hsa-mir-8073,
hsa-mir-940, hsa-mir-4728, hsa-mir-556, hsa-mir-941-3, hsa-mir-1913, hsa-mir-6817, hsa-mir-4695, hsa-mir-6829, hsa-mir-554, hsa-mir-1290, hsa-mir-647, hsa-mir-6511b-1, hsa-mir-4691, hsa-mir-4651, hsa-mir-941-5, hsa-mir-6755, hsa-mir-1288, hsa-mir-5047, hsa-mir-6812, hsa-mir-1825, hsa-mir-5096, hsa-mir-562, hsa-mir-4676, hsa-mir-3680-1, hsa-mir-23c,
hsa-mir-600, hsa-mir-941-2, hsa-mir-6796, hsa-mir-6823, hsa-mir-8077, hsa-mir-6075, hsa-mir-6867, hsa-mir-3142, hsa-mir-609, hsa-mir-579, hsa-mir-6511b-2, hsa-mir-3662, hsa-mir-6870, hsa-mir-4742, hsa-mir-6514, hsa-mir-3130-2, hsa-mir-1183, hsa-mir-6732, hsa-mir-362, hsa-mir-6882, hsa-mir-3178, hsa-mir-4750, hsa-mir-4512, hsa-mir-345, hsa-mir-4784,
hsa-mir-4774, hsa-mir-6836, hsa-mir-4635, hsa-mir-1292, hsa-mir-4642, hsa-mir-548at, hsa-mir-6780a, hsa-mir-589, hsa-mir-6868, hsa-mir-200c, hsa-mir-1238, hsa-mir-130b, hsa-mir-1343, hsa-mir-378d-2, hsa-mir-6845, hsa-mir-4644, hsa-mir-6816, hsa-mir-1286, hsa-mir-4729, hsa-let-7d, hsa-mir-7704, hsa-mir-1914, hsa-mir-6858, hsa-mir-4633, hsa-mir-6740,
hsa-mir-6735, hsa-mir-1322, hsa-mir-3138, hsa-mir-3940, hsa-mir-1306, hsa-mir-4751, hsa-mir-425, hsa-mir-3120, hsa-mir-378a, hsa-mir-4701, hsa-mir-6803, hsa-mir-4731, hsa-mir-6848, hsa-mir-6079, hsa-mir-6775, hsa-mir-6512, hsa-mir-4525, hsa-mir-449a, hsa-mir-324, hsa-mir-6750, hsa-mir-5587, hsa-mir-1244-1, hsa-mir-5001, hsa-mir-545, hsa-mir-640,
hsa-mir-941-1, hsa-mir-3978, hsa-mir-2909, hsa-mir-4727, hsa-mir-1227, hsa-mir-6133, hsa-mir-6819, hsa-mir-5581, hsa-mir-25, hsa-mir-3181, hsa-mir-6780b, hsa-mir-611, hsa-mir-29b-2, hsa-mir-452, hsa-mir-4654, hsa-mir-6827, hsa-mir-8086, hsa-mir-29c, hsa-mir-4680, hsa-mir-6762, hsa-mir-491, hsa-mir-501, hsa-mir-3909, hsa-mir-107, hsa-mir-6515,
hsa-mir-2861, hsa-mir-3192, hsa-mir-658, hsa-mir-641, hsa-mir-6791, hsa-mir-7109, hsa-mir-6846, hsa-mir-93, hsa-mir-141, hsa-mir-4999, hsa-mir-4659a, hsa-mir-6734, hsa-mir-6831, hsa-mir-6727, hsa-mir-6749, hsa-mir-4469, hsa-mir-371b, hsa-mir-4436b-1, hsa-mir-4741, hsa-mir-5695, hsa-mir-939, hsa-mir-744, hsa-mir-577, hsa-mir-3609, hsa-mir-1237,
hsa-mir-548f-5, hsa-mir-6830, hsa-mir-1273f, hsa-mir-4258, hsa-mir-6833, hsa-mir-659, hsa-mir-4451, hsa-mir-6853, hsa-mir-671, hsa-mir-3616, hsa-mir-1236, hsa-mir-4771-2, hsa-mir-624, hsa-mir-6786, hsa-mir-6767, hsa-mir-7150, hsa-mir-616, hsa-mir-1469, hsa-mir-210, hsa-mir-3150a, hsa-mir-3179-4, hsa-mir-1200, hsa-mir-6794, hsa-mir-6778, hsa-mir-4761,
hsa-mir-6850, hsa-mir-5000, hsa-mir-30e, hsa-mir-19b-1, hsa-mir-625, hsa-mir-4254, hsa-mir-3136, hsa-mir-1284, hsa-mir-301b, hsa-mir-320a, hsa-mir-4800, hsa-mir-3155a, hsa-mir-3621, hsa-mir-5095, hsa-mir-6847, hsa-mir-2278, hsa-mir-6820, hsa-mir-4748, hsa-mir-6769a, hsa-mir-664a, hsa-mir-613, hsa-mir-191, hsa-mir-6789, hsa-mir-6864, hsa-mir-4441,
hsa-mir-1228, hsa-mir-4296, hsa-mir-548k, hsa-mir-4523, hsa-mir-16-2, hsa-mir-6835, hsa-mir-3140, hsa-mir-4795, hsa-mir-6804, hsa-mir-6840, hsa-mir-6879, hsa-mir-500a, hsa-mir-5690, hsa-mir-6876, hsa-mir-3610, hsa-mir-1278, hsa-mir-6768, hsa-mir-3125, hsa-mir-1253, hsa-mir-6739, hsa-mir-638, hsa-mir-6799, hsa-mir-769, hsa-mir-3115, hsa-mir-6849,
hsa-mir-7706, hsa-mir-6790, hsa-mir-4720, hsa-mir-17, hsa-mir-558, hsa-mir-1289-2, hsa-mir-6889, hsa-mir-4440, hsa-mir-7107, hsa-mir-6765, hsa-mir-4461, hsa-mir-605, hsa-mir-6766, hsa-mir-4292, hsa-mir-590, hsa-mir-6730, hsa-mir-5091, hsa-mir-635, hsa-mir-3620, hsa-mir-6751, hsa-mir-6779, hsa-mir-500b, hsa-mir-5010, hsa-mir-623, hsa-mir-6895,
hsa-mir-6501, hsa-mir-1182, hsa-mir-3657, hsa-mir-3199-2, hsa-mir-3652, hsa-mir-3960, hsa-mir-3658, hsa-mir-652, hsa-mir-6807, hsa-mir-6746, hsa-mir-98, hsa-mir-3915, hsa-mir-3116-1, hsa-mir-4427, hsa-mir-30c-1, hsa-mir-877, hsa-mir-6070, hsa-mir-8055, hsa-mir-6726, hsa-mir-8064, hsa-mir-3607, hsa-mir-6776, hsa-mir-582, hsa-mir-4453, hsa-mir-941-4,
hsa-mir-6719, hsa-let-7f-2, hsa-mir-4646, hsa-mir-1296, hsa-mir-644a, hsa-mir-548b, hsa-mir-6802, hsa-mir-3941, hsa-mir-4744, hsa-mir-6774, hsa-mir-4449, hsa-mir-4724, hsa-mir-499a, hsa-mir-1180, hsa-mir-922, hsa-mir-5687, hsa-mir-96, hsa-mir-6729, hsa-mir-6818, hsa-mir-6787, hsa-mir-4721, hsa-mir-4467, hsa-mir-6810, hsa-mir-2355, hsa-mir-4714,
hsa-mir-3677, hsa-mir-7110, hsa-mir-3605, hsa-mir-4753, hsa-mir-6894, hsa-mir-6752, hsa-mir-3651, hsa-mir-4745, hsa-mir-3942, hsa-mir-550a-1, hsa-mir-339, hsa-mir-6865, hsa-mir-7844, hsa-mir-3936, hsa-mir-550a-3, hsa-mir-3153, hsa-mir-149, hsa-mir-7161, hsa-mir-6869, hsa-mir-1273c, hsa-mir-4793, hsa-mir-6761, hsa-mir-6893, hsa-mir-4312, hsa-mir-1181,
hsa-mir-1258, hsa-mir-3912, hsa-mir-4637, hsa-mir-374a, hsa-mir-4782, hsa-mir-326, hsa-mir-6764, hsa-mir-1178, hsa-mir-4458, hsa-mir-660, hsa-mir-3654, hsa-mir-6763, hsa-mir-548o-2, hsa-mir-6742, hsa-mir-3684, hsa-mir-4315-2, hsa-mir-937, hsa-mir-601, hsa-mir-4688, hsa-mir-3615, hsa-mir-4690, hsa-mir-3656, hsa-mir-4777, hsa-mir-7843, hsa-mir-4263,
hsa-mir-765, hsa-mir-1285-1, hsa-mir-151a, hsa-mir-3177, hsa-mir-6821, hsa-mir-4657, hsa-mir-3666, hsa-mir-374b, hsa-mir-3935, hsa-mir-8076, hsa-mir-7113, hsa-mir-6772, hsa-mir-588, hsa-mir-548l, hsa-mir-4528, hsa-mir-4738, hsa-mir-4713, hsa-mir-183, hsa-mir-580, hsa-mir-3064, hsa-mir-6855, hsa-mir-3122, hsa-mir-3137, hsa-mir-6770-1, hsa-mir-6792,
hsa-mir-505, hsa-mir-4473, hsa-mir-634, hsa-mir-6800, hsa-mir-548p, hsa-mir-6866, hsa-let-7a-1, hsa-mir-3173, hsa-mir-762, hsa-mir-1304, hsa-mir-8057, hsa-mir-4504, hsa-mir-1273d, hsa-mir-6824, hsa-mir-4323, hsa-mir-3655, hsa-mir-3133, hsa-mir-449c, hsa-mir-8072, hsa-mir-4787, hsa-mir-4422, hsa-mir-607, hsa-mir-4666a, hsa-mir-4320, hsa-let-7f-1,
hsa-mir-3198-2, hsa-mir-3162, hsa-mir-4517, hsa-mir-4707, hsa-mir-4479, hsa-mir-378j, hsa-mir-4499, hsa-mir-6888, hsa-mir-4308, hsa-mir-5090, hsa-mir-6892, hsa-mir-7111, hsa-mir-1256, hsa-mir-3179-1, hsa-mir-548bb, hsa-mir-6813, hsa-mir-3618, hsa-mir-1293, hsa-mir-95, hsa-mir-30b, hsa-mir-454, hsa-mir-6832, hsa-mir-3975, hsa-mir-3176, hsa-mir-1289-1,
hsa-mir-4730, hsa-mir-4681, hsa-mir-106b, hsa-mir-5706, hsa-mir-2467, hsa-mir-1255b-2, hsa-mir-6748, hsa-mir-101-2, hsa-mir-3692, hsa-mir-92a-1, hsa-mir-6801, hsa-mir-4474, hsa-mir-4749, hsa-mir-6084, hsa-mir-586, hsa-mir-502, hsa-mir-6857, hsa-mir-4251, hsa-mir-3198-1, hsa-mir-1302-4, hsa-mir-199a-1, hsa-mir-1908, hsa-mir-637, hsa-mir-340, hsa-mir-6793,
hsa-mir-4317, hsa-mir-5088, hsa-mir-3939, hsa-mir-3170, hsa-mir-18a, hsa-mir-6798, hsa-mir-2110, hsa-mir-1254-1, hsa-mir-3128, hsa-mir-1539, hsa-mir-3164, hsa-mir-30d, hsa-mir-4485, hsa-mir-1233-2, hsa-mir-1909, hsa-mir-761, hsa-mir-3121, hsa-mir-621, hsa-mir-643, hsa-mir-421, hsa-mir-4648, hsa-mir-6814, hsa-mir-636, hsa-mir-6738, hsa-mir-676,
hsa-mir-6511a-1, hsa-mir-449b, hsa-mir-4803, hsa-mir-6826, hsa-mir-4755, hsa-mir-3163, hsa-mir-1273g, hsa-mir-626, hsa-mir-203a, hsa-mir-4295, hsa-mir-1537, hsa-mir-20a, hsa-mir-548a-3, hsa-mir-571, hsa-mir-664b, hsa-mir-4534, hsa-mir-6743, hsa-mir-6754, hsa-mir-648, hsa-mir-630, hsa-mir-548t, hsa-mir-4667, hsa-mir-4677, hsa-mir-22, hsa-mir-7641-2,
hsa-mir-3165, hsa-mir-6852, hsa-mir-4668, hsa-mir-4706, hsa-mir-933, hsa-mir-1226, hsa-mir-6885, hsa-mir-548n, hsa-mir-4535, hsa-mir-103a-2, hsa-mir-4457, hsa-mir-943, hsa-mir-4470, hsa-mir-6854, hsa-mir-555, hsa-mir-6783, hsa-mir-188, hsa-mir-6747, hsa-mir-548al, hsa-mir-6884, hsa-mir-578, hsa-mir-3680-2, hsa-mir-576, hsa-mir-6806, hsa-mir-614,
hsa-mir-5582, hsa-mir-4664, hsa-mir-4434, hsa-mir-4285, hsa-mir-6124, hsa-mir-3171, hsa-mir-224, hsa-mir-19a
